Synthesis of PG
Homo sapiens, Harmonizome dataset Reactome Pathways 2014

Link: http://www.reactome.org/PathwayBrowser/#/R-HSA-1483148
Set type: pathway

Genes (8):
- CDS2 (CDP-diacylglycerol synthase 2)
- PTPMT1 (protein tyrosine phosphatase mitochondrial 1)
- PLD1 (phospholipase D1)
- PLD3 (phospholipase D family member 3)
- PLD6 (phospholipase D family member 6)
- PGS1 (phosphatidylglycerophosphate synthase 1)
- PLD4 (phospholipase D family member 4)
- PLD2 (phospholipase D2)
